Organism: Homo sapiens
Source: Harmonizome dataset GeneRIF Biological Term Annotations
Set type: biological term
Association: gene-biological term associations from literature-supported statements describing functions of genes
Measurement: association by literature curation

Genes (127):
AAAS, ADI1, ADRB2, AICDA, ANKRD54, ANP32B, APOBEC1, APPL1, APPL2, ARHGAP1, ATXN3, BCL10, BRCA2, CASP8AP2, CD83, CDC73, CDK5, CDKN1B, CETN2, CLCN3, CSNK1A1, CSNK2A1, CSNK2A2, CTNNB1, DAB1,
DCAF8, DDX39A, DDX39B, DLC1, DTNBP1, E2F5, EIF5A, ELAVL1, EMD, ETV6, EWSR1, FMR1, FOXO1, FOXO3, HDAC5, HIF3A, HIP1, HMGB1, HNRNPA1, HNRNPA2B1, HNRNPL, HSF1, HSPA8, HTATIP2, IFNA1,
IGFBP3, IPO7, IRF2BP2, KPNB1, LCK, LMNA, MALT1, MAP1LC3A, MAPK1, MAPK3, MAPK8, MKLN1, NFAT5, NFATC1, NFKB1, NMRAL1, NOTCH1, NR4A1, NUCLEOLIN, NUP153, NUP214, NUP62, NUP98, NUTF2, OGFR,
OGT, PAK5, PARP16, PCNT, PIAS4, PLCD1, PPARG, PRKACA, PRKCD, PRKCE, PRKD2, PRMT1, PSMD7, PTBP1, RANBP2, RANBP3, RANBP9, RASSF2, RASSF5, RB1, RB1CC1, RBCK1, RIPK3, RLIM, RPGRIP1,
RPS6KB1, RPS6KB2, RXRA, SIRT2, SMAD2, SMAD3, SMAD4, SOX10, SP1, SRC, SRSF3, SRY, SSB, STAT1, STAT3, STK11, SYN1, TBC1D3, TP53INP2, TRAF2, TRIM8, VHL, WBP11, XPO1, YAP1,
YWHAG, ZNF467

Set: nucleocytoplasmic
